Organism: Mus musculus
Source: TFLink, small- and large-scale evidence

Targets (1):
Otx2

Transcription factor: Rax (retina and anterior neural fold homeobox)
